GPBP1L1 (GC-rich promoter binding protein 1 like 1)
Homo sapiens, ChEA3 tissue library, ovary

Content: genes co-expressed with the factor in samples of this tissue

Co-expressed genes (300):
ZMPSTE24, MIER1, SKIL, ZNF644, RBBP4, ZNF148, TMEM59, MEAF6, OMA1, AFTPH, EFCAB14, DCUN1D1, SINHCAF, WDR48, HBP1, RLF, TBL1XR1, COPB2, ZNF33A, TRIT1, ITCH, YTHDF2, PCMTD2, LIN7C, SCP2,
ZNF680, MYNN, NCK1, CACUL1, TMEM33, ZMYM4, PUM1, PATJ, CREB1, RBPJ, PCMTD1, PTEN, CCNT2, PPCS, CEP70, MOB1A, ADNP, TIA1, RNF138, TMEM230, PPT1, ZBTB33, UBXN2B, SLC30A7, SF3B1,
STXBP3, IFNAR1, CXADR, SRP9, PPP1CB, ZNF146, IRF2BP2, SDHD, ZNF16, ADAM17, PCNP, ZZZ3, FYTTD1, GABPA, SP3, NAALADL2, MFN1, KLHL27, CGGBP1, SEC22B, DDX6, TMED2, KLHL24, CDC42, ARMC8,
MORC3, ZNF322, EPC1, VCPIP1, BTF3L4, PPP4R2, PRKCI, DSG2, OXR1, MAT2B, SMU1, REST, SLC71A1, AP5M1, RBMXL1, MRPL42, FASTKD2, NPAT, ITGB8, CALM2, RASSF9, LAMTOR3, PTCD3, EXOC1, RPS27,
FRMD4B, CD9, H3-3A, RBM7, SGPL1, ZNF701, EMC2, PGGT1B, FPGT, ZYG11B, RAB22A, AKIRIN1, ZNF250, TMEM50B, ZBTB44, WARS2, PNRC2, PRELID3B, ARID5B, FOXN2, RPS8, ESRP1, FNIP1, SIX4, RNF11,
SUB1, RCAN3, ZMYM1, C3orf38, ILF2, CRNKL1, NUDT3, COPA, LMBRD1, SUMO1, PRRC1, RICTOR, CNBP, SLC35A5, FBXO34, AZIN1, RPS11, PHIP, EIF3M, USP1, DIPK2A, ZNF600, SSR1, TC2N, GPBP1,
ZFP62, GORAB, TM9SF2, NDUFA9, MARCHF7, ATP6V1A, LAMP2, RBM27, ZNF770, TMED10, ZFR, STAG2, TANK, DPY19L4, ARL1, BAG5, PIK3CA, STK17B, ZBTB38, FAM204A, SLC25A36, PEX13, TRAF6, RBM39, ATL2,
BLCAP, ENPP4, ATF7IP, ATP5PB, BROX, SH3YL1, PLSCR1, RPL15, ARRDC3, PIK3R3, GNL2, FBXL3, MED8, MSL2, SERP1, PARS2, TMEM69, ALG6, ZNF808, MTPAP, TMEM106B, ZNF107, DTX3L, YIPF1, MOB4,
SELENOF, ZNF22, B2M, TOR1AIP2, C6orf62, SYNJ2BP, IKZF5, RAB2A, AP000304.12, C5orf15, ZNF292, ASNSD1, ZNF512, UBE2D3, YIPF5, ABI1, TMEM267, ZNF260, CD46, ZNF24, SLC30A6, ACADM, CD164, SACK1A, SPTY2D1,
IFNGR2, CCNC, SMIM30, EIF2AK2, TSLIG2, SIKE1, DENND11, DNAJC19, ARL5A, CLDN12, PPM1A, RYK, FNBP1L, TP53INP1, CMTM6, RNF19A, CTNNB1, SNX16, XIAP, HOOK1, ELF1, ZC3H11A, TMEM260, SDE2, WDFY1,
ENPP5, RMP64, NMD3, PREPL, KRIT1, SHOC2, PLCG2, ZNF649, ZNF880, XPO1, PIK3R4, ZNF800, IFITM1, POLR2K, TMEM139, RNF13, ZBTB41, GLUL, PARP14, SCAMP1, NMI, PARP9, HIPK3, POLR2B, TNFSF10,
ARL6IP5, USP28, NET1, PRKAA1, RPS20, DCAF13, ABHD16A, CP, THNSL1, M6PR, PIGC, RPL5, EHF, MAGT1, ZNF518A, PPP2R5C, GGPS1, SRGAP2C, PDHB, SF3A3, DDOST, YPEL5, ZFAND6, ESR1, TMEM67
